Organism: Danio rerio
Source: Gene Ontology annotations
Aspect: biological process
Evidence codes: ISS sequence or structural similarity

Genes annotated directly (1):
- mettl16 (methyltransferase 16, N6-methyladenosine): involved in, ISS

GO term: snRNA (adenine-N6)-methylation
The posttranscriptional N6-methylation of an adenine residue in an snRNA molecule.
Identifier: GO:0120049
Parent terms: is a snRNA modification
